Organism: Mus musculus
Source: MSigDB 2026.2.Mm, Mammalian Phenotype Ontology

Members (30):
Lmx1b, Gtf2ird1, Dmrt2, Tbx15, Mn1, Pcgf2, Cdx1, Msx2, Scube1, Gbx2, Prrx1, Wdr19, Tbx1, Sp3, Pign, Spry2, Npr2, Hhat, Foxc2, Dlx5, Alx1, Nkx3-2, Wnt9a, Bmper, Tcf15,
Psip1, Runx2, Sp8, Mks1, Apaf1

Set: MP_ABNORMAL_SUPRAOCCIPITAL_BONE_MORPHOLOGY
any structural anomaly of the bone on the dorsal side of the great foramen of the skull, usually forming a part of the occipital in the adult, but distinct in the young
Exact source: MP:0000078
